Organism: Homo sapiens
Source: Harmonizome dataset GeneRIF Biological Term Annotations
Set type: biological term
Association: gene-biological term associations from literature-supported statements describing functions of genes
Measurement: association by literature curation

Genes (22):
- TNPO3 (transportin 3)
- SELPLG (selectin P ligand)
- DYNC1H1 (dynein cytoplasmic 1 heavy chain 1)
- NUP153 (nucleoporin 153)
- HSP90AB1 (heat shock protein 90 alpha family class B member 1)
- CCNA1 (cyclin A1)
- RSAD2 (radical S-adenosyl methionine domain containing 2)
- ARAP3 (ArfGAP with RhoGAP domain, ankyrin repeat and PH domain 3)
- SCARB2 (scavenger receptor class B member 2)
- HSPA8 (heat shock protein family A (Hsp70) member 8)
- IFITM3 (interferon induced transmembrane protein 3)
- IFITM2 (interferon induced transmembrane protein 2)
- RANBP2 (RAN binding protein 2)
- DEFA5 (defensin alpha 5)
- DEFA1 (defensin alpha 1)
- MAPK1 (mitogen-activated protein kinase 1)
- CAV1 (caveolin 1)
- PPIA (peptidylprolyl isomerase A)
- TRIM5 (tripartite motif containing 5)
- PIN1 (peptidylprolyl cis/trans isomerase, NIMA-interacting 1)
- KIF5B (kinesin family member 5B)
- DNAJC6 (DnaJ heat shock protein family (Hsp40) member C6)

Gene set: uncoating
